Organism: Homo sapiens
Source: Alliance of Genome Resources disease annotations
Evidence codes: IEP expression pattern

Associated genes (1):
- GSN (gelsolin): marker, IEP PMID:23142649

Disease: basal ganglia cerebrovascular disease
A pathological condition caused by impaired blood flow in the basal regions of cerebral hemispheres (BASAL GANGLIA), such as INFARCTION; HEMORRHAGE; or ISCHEMIA in vessels of this brain region including the lateral lenticulostriate arteries. Primary clinical manifestations include involuntary movements (DYSKINESIAS) and muscle weakness (HEMIPARESIS).
Identifier: DOID:10991
Synonyms: Basal Ganglia Vascular Disease; basal ganglia vascular diseases; Lenticulostriate Vascular Disease; Lenticulostriate Vascular Diseases; Lenticulostriate Vasculopathies; Lenticulostriate Vasculopathy
Parent terms: is a cerebrovascular disease; is a basal ganglia disease
